impaired righting response
Mus musculus, Mouse Genome Informatics, Mammalian Phenotype annotations of single-gene genotypes

reduced ability or greater amount of time needed to recover from an unnatural position to a normal position and/or to resist any force acting to place an organism into a false position

Identifier: MP:0001523
Parent terms: is a abnormal righting response

Genes whose perturbation gives this phenotype (189):
- Ydjc: Ydjc<tm1.1(KOMP)Vlcg>/Ydjc<tm1.1(KOMP)Vlcg>
- Eef1b2: Eef1b2<em1(IMPC)J>/Eef1b2<em1(IMPC)J>
- Dnajc5: Dnajc5<tm1Sud>/Dnajc5<tm1Sud> PMID:15091340
- Tpo: Tpo<em1(IMPC)H>/Tpo<em1(IMPC)H>
- tip: tip/tip PMID:25626522
- Nr2f1: Nr2f1<tm1Mjts>/Nr2f1<+> PMID:31600777
- Tnnc1: Tnnc1<em1(IMPC)J>/Tnnc1<+>
- Zfp689: Zfp689<tm1.1(KOMP)Vlcg>/Zfp689<tm1.1(KOMP)Vlcg>
- Postn (periostin, osteoblast specific factor): Postn<tm1.1(KOMP)Vlcg>/Postn<tm1.1(KOMP)Vlcg>
- Polr1c: Polr1c<em1(IMPC)J>/Polr1c<+>
- Hipk4: Hipk4<tm1b(KOMP)Mbp>/Hipk4<tm1b(KOMP)Mbp>
- Dst: Dst<dt-37J>/Dst<dt-37J>; Dst<tm1Efu>/Dst<tm1Efu> PMID:7736575; Dst<dt-23Rbrc>/Dst<dt-23Rbrc> PMID:27693510
- Arf2: Arf2<tm1.1(KOMP)Wtsi>/Arf2<tm1.1(KOMP)Wtsi>
- Trf: Trf<em1(IMPC)J>/Trf<+>
- Tent5a: Tent5a<em1(IMPC)Ccpcz>/Tent5a<em1(IMPC)Ccpcz>
- Atp2b2: Atp2b2<tm1Ges>/Atp2b2<tm1Ges> PMID:9668038; Atp2b2<Obv>/Atp2b2<Obv> PMID:18974863
- Zfp827: Zfp827<em1(IMPC)J>/Zfp827<em1(IMPC)J>; Zfp827<em1(IMPC)J>/Zfp827<+>
- Fastkd5: Fastkd5<em1(IMPC)J>/Fastkd5<em1(IMPC)J>
- Napa: Napa<hyh>/Napa<hyh> PMID:2364541
- Rora: Rora<sg-3J>/Rora<sg-3J>
- Ccl2: Ccl2<tm1Rol>/Ccl2<tm1Rol> PMID:16105698
- Vamp1: Vamp1<lew>/Vamp1<lew> PMID:17102983
- Zfp706 (zinc finger protein 706): Zfp706<em1(IMPC)J>/Zfp706<+>
- Atp2a2: Atp2a2<tm1Fwuy>/Atp2a2<tm1Fwuy> PMID:11679415
- Avp: Avp<tm1b(EUCOMM)Wtsi>/Avp<+>
- Abcd3: Abcd3<em1(IMPC)J>/Abcd3<em1(IMPC)J>
- Cimap1d: Cimap1d<tm1.1(KOMP)Vlcg>/Cimap1d<+>
- mix: mix/mix<+> PMID:11718241
- Fgf7: Fgf7<tm1e.1(EUCOMM)Hmgu>/Fgf7<tm1e.1(EUCOMM)Hmgu>
- Lgi4: Lgi4<clp>/Lgi4<clp> PMID:1652607
- Ltn1: Ltn1<lister>/Ltn1<lister> PMID:19196968
- Slc24a5: Slc24a5<tm1b(KOMP)Mbp>/Slc24a5<tm1b(KOMP)Mbp>
- Mmaa: Mmaa<em1(IMPC)J>/Mmaa<em1(IMPC)J>
- Prss2: Prss2<tm1.1(KOMP)Vlcg>/Prss2<tm1.1(KOMP)Vlcg>
- Clcn1: Clcn1<adr-mto2J>/Clcn1<adr-mto2J> PMID:16943554; Clcn1<adr>/Clcn1<adr> PMID:10628777
- Phkb (phosphorylase kinase beta): Phkb<em1(IMPC)J>/Phkb<+>
- Gnao1: Gnao1<tm1b(EUCOMM)Hmgu>/Gnao1<+>
- Matr3: Matr3<em1Tcp>/Matr3<em1Tcp> PMID:33082323
- Alg2: Alg2<tm1.1(KOMP)Vlcg>/Alg2<+>
- Samm50: Samm50<em1(IMPC)Hmgu>/Samm50<+>
- Foxp2: Foxp2<tm1Bux>/Foxp2<tm1Bux> PMID:15983371; Foxp2<tm1Momo>/Foxp2<tm1Momo> PMID:18287060
- Inpp4a: Inpp4a<wbl>/Inpp4a<wbl> PMID:11683991
- Glra1 (glycine receptor, alpha 1 subunit): Glra1<spd>/Glra1<spd> PMID:3429842; Glra1<tm1Betz>/Glra1<tm1Betz> PMID:17114051; Glra1<cincinnati>/Glra1<cincinnati> PMID:17028313; 1 more
- Gy: Gy/Y PMID:3460077
- Idh3b: Idh3b<em1(IMPC)J>/Idh3b<em1(IMPC)J>
- Atp6v0a1: Atp6v0a1<em2Hisa>/Atp6v0a1<em2Hisa> PMID:33833240
- Six1: Six1<Cwe>/Six1<Cwe> PMID:19389353
- Pcnx4: Pcnx4<em1(IMPC)J>/Pcnx4<em1(IMPC)J>
- Pmp22: Pmp22<Tr-3H>/Pmp22<+> PMID:12359155; Pmp22<Tr-2H>/Pmp22<+> PMID:12359155; Pmp22<Tr-1H>/Pmp22<+> PMID:12359155
- Ppfia4: Ppfia4<em1(IMPC)Bay>/Ppfia4<em1(IMPC)Bay>
- Nr4a2: Nr4a2<tm1Tpe>/Nr4a2<tm1Tpe> PMID:9092472
- Spag17: Spag17<tm1b(KOMP)Wtsi>/Spag17<tm1b(KOMP)Wtsi>
- Jup (junction plakoglobin): Jup<tm1.1(KOMP)Vlcg>/Jup<+>
- Hsd17b1: Hsd17b1<tm1.1(KOMP)Vlcg>/Hsd17b1<tm1.1(KOMP)Vlcg>
- Zic1: Zic1<tm1Jaru>/Zic1<tm1Jaru> PMID:9412507; Zic1/Zic4<tm1Kjmi>/Zic1<+> PMID:15338008
- Lepr: Lepr<tm1b(EUCOMM)Wtsi>/Lepr<tm1b(EUCOMM)Wtsi>
- Svop: Svop<em1(IMPC)H>/Svop<em1(IMPC)H>
- Hnrnpu: Hnrnpu<em1Frk>/Hnrnpu<+> PMID:37782669
- myol: myol/myol
- Pou4f1: Pou4f1<tm1Nat>/Pou4f1<tm1Nat> PMID:8876243; Pou4f1<tm1Rsd>/Pou4f1<tm1Rsd> PMID:8955272
- Ca3: Car3<em1(IMPC)Hmgu>/Car3<+>
- Shank2: Shank2<tm1.1Tmb>/Shank2<tm1.1Tmb> PMID:22699619
- Trib2: Trib2<Tg(Thy1-Trh/APP*)2.1Ingm>/Trib2<Tg(Thy1-Trh/APP*)2.1Ingm> PMID:21900558
- Gnas: Gnas<tm1Gwa>/Gnas<+> PMID:11438605; Gnas<tm1Lsw>/Gnas<+> PMID:9671744
- Ky (kyphoscoliosis peptidase): Ky<em1(IMPC)J>/Ky<em1(IMPC)J>
- Chn1: Chn1<tm1.1(KOMP)Vlcg>/Chn1<tm1.1(KOMP)Vlcg>
- Ighmbp2: Ighmbp2<em1Cll>/Ighmbp2<em1Cll> PMID:34726235
- Gena313: Gena313/Gena313<+>
- Wfs1: Wfs1<tm1.1Bedel>/Wfs1<tm1.1Bedel> PMID:37386014
- Agbl1: Agbl1<em1(IMPC)J>/Agbl1<em1(IMPC)J>
- Bdnf: Bdnf<tm1Gdy>/Bdnf<tm1Gdy> PMID:7746324; Bdnf<tm1Lfr>/Bdnf<tm1Lfr> PMID:8137432
- Gabrg2: Gabrg2<tm1Lusc>/Gabrg2<tm1Lusc> PMID:7644489; Gabrg2<tm1.1(Gabrg2)Wwis>/Gabrg2<tm1.1(Gabrg2)Wwis> PMID:23457547
- hpc: hpc/hpc PMID:6841964
- Yeats2: Yeats2<em1(IMPC)J>/Yeats2<+>
- Sod2: Sod2<tm1Cje>/Sod2<tm1Cje> PMID:9462746
- Atp1b2: Atp1b2<tm1Msch>/Atp1b2<tm1Msch> PMID:7525597
- Noxo1: Noxo1<hslt>/Noxo1<hslt> PMID:16431374
- Del(7Ube3a-Snrpn)1Alb: Del(7Ube3a-Snrpn)1Alb/+ PMID:10400982
- Bsn: Bsn<tm1Gund>/Bsn<tm1Gund> PMID:12628169
- Rnd3: Rnd3<Gt(OST364657)Lex>/Rnd3<Gt(OST364657)Lex> PMID:21552537
- Klf7: Klf7<tm1b(EUCOMM)Hmgu>/Klf7<+>
- Igsf11: Igsf11<tm1b(KOMP)Wtsi>/Igsf11<tm1b(KOMP)Wtsi>
- Stat1: Stat1<tm2b(EUCOMM)Wtsi>/Stat1<tm2b(EUCOMM)Wtsi>
- Slc30a4: Slc30a4<lm>/Slc30a4<lm> PMID:6512240
- Mcoln3: Mcoln3<Va>/Mcoln3<Va>
- Gcdh (glutaryl-Coenzyme A dehydrogenase): Gcdh<tm1Dmk>/Gcdh<tm1Dmk> PMID:11854167
- Rxylt1: Rxylt1<em1(IMPC)J>/Rxylt1<+>
- Kcne1: Kcne1<tm1Sfh>/Kcne1<tm1Sfh> PMID:15243133; Kcne1<tm1b(EUCOMM)Hmgu>/Kcne1<tm1b(EUCOMM)Hmgu>
- Pcdh15: Pcdh15<av-5J>/Pcdh15<av-5J> PMID:15811708; Pcdh15<av-2J>/Pcdh15<av-2J> PMID:11124469
- Atcay (ATCAY kinesin light chain interacting caytaxin): Atcay<ji>/Atcay<ji>; Atcay<m1Btlr>/Atcay<m1Btlr>
- Epgn: Epgn<tm1b(KOMP)Wtsi>/Epgn<tm1b(KOMP)Wtsi>
- Grm7 (glutamate receptor, metabotropic 7): Grm7<em1(IMPC)H>/Grm7<em1(IMPC)H>
- Chd7: Chd7<Flo>/Chd7<+> PMID:15353999
- Cyba: Cyba<tm1a(EUCOMM)Wtsi>/Cyba<tm1a(EUCOMM)Wtsi>
- Serpinb5: Serpinb5<tm1b(KOMP)Wtsi>/Serpinb5<tm1b(KOMP)Wtsi>
- Cacng2: Cacng2<stg>/Cacng2<stg> PMID:15283975
- Myo5a (myosin VA): Myo5a<d-nBtlr>/Myo5a<d-nBtlr>; Myo5a<d-n2Btlr>/Myo5a<d-n2Btlr>; Myo5a<d-l>/Myo5a<d-l>; 2 more
- Mdk: Mdk<tm1.1(KOMP)Mbp>/Mdk<tm1.1(KOMP)Mbp>
- Srbd1: Srbd1<em1(IMPC)J>/Srbd1<+>
- Rnf217: Rnf217<em1(IMPC)J>/Rnf217<em1(IMPC)J>
- Hecw1: Hecw1<tm2b(EUCOMM)Hmgu>/Hecw1<tm2b(EUCOMM)Hmgu>
- Prepl: Prepl<tm1.2Sagh>/Prepl<tm1.2Sagh> PMID:24586561
- Gch1: Gch1<em1Ypt>/Gch1<em1Ypt> PMID:30742839
- Vegfa: Vegfa<tm2Pec>/Vegfa<tm2Pec> PMID:11381259
- gand: gand/gand
- Maoa: Maoa<Tg(H2-K1-Ifnb1)8Seif>/Y PMID:7792602; Maoa<Tg(H2-K1-Ifnb1)8Seif>/? PMID:7792602
- Prrt2: Prrt2<tm1d(KOMP)Wtsi>/Prrt2<tm1d(KOMP)Wtsi> PMID:32891704; Prrt2<tm1d(KOMP)Wtsi>/Prrt2<+> PMID:32891704
- Slc6a5 (solute carrier family 6 (neurotransmitter transporter, glycine), member 5): Slc6a5<tm1Betz>/Slc6a5<tm1Betz> PMID:14622583
- Fgf3: Fgf3<tm1Mrc>/Fgf3<tm1Mrc> PMID:8223243
- Atp2b1: Atp2b1<Tg(Thy1-CHMP2B*)1Rene>/Atp2b1<Tg(Thy1-CHMP2B*)1Rene> PMID:27329763
- Inhbb: Inhbb<tm1b(EUCOMM)Hmgu>/Inhbb<tm1b(EUCOMM)Hmgu>
- Pcdhg: Pcdhg<em5Rwb>/Pcdhg<em5Rwb> PMID:31877124; Pcdhg<em41Rwb>/Pcdhg<em41Rwb> PMID:31877124
- Tubb4a: Tubb4a<em1Avan>/Tubb4a<em1Avan> PMID:32463361
- Otog (otogelin): Otog<tm1Prs>/Otog<tm1Prs> PMID:10655058; Otog<twt>/Otog<twt> PMID:11178734; Otog<vbd>/Otog<vbd> PMID:26636018
- Afg3l2: Afg3l2<par>/Afg3l2<par> PMID:18337413; Afg3l2<Emv66>/Afg3l2<Emv66> PMID:18337413
- Ccl3: Ccl3<tm1Unc>/Ccl3<tm1Unc> PMID:16105698
- Scx: Scx<tm1.1Stzr>/Scx<tm1.1Stzr> PMID:17567668
- Utp4: Utp4<em1(IMPC)J>/Utp4<+>
- Pkp4: Pkp4<tm1b(EUCOMM)Wtsi>/Pkp4<tm1b(EUCOMM)Wtsi>
- Cul3: Cul3<em1Limi>/Cul3<+> PMID:33727673
- Ano8: Ano8<em1(IMPC)J>/Ano8<em1(IMPC)J>
- Fbxo10: Fbxo10<em1(IMPC)J>/Fbxo10<em1(IMPC)J>
- Itpr1: Itpr1<opt>/Itpr1<opt>
- Myo7a: Myo7a<tm1a(EUCOMM)Wtsi>/Myo7a<tm1a(EUCOMM)Wtsi>
- hml: hml/hml PMID:21179397
- Rnf25 (ring finger protein 25): Rnf25<tm1.1(KOMP)Vlcg>/Rnf25<tm1.1(KOMP)Vlcg>
- Kcnj6: Kcnj6<wv>/Kcnj6<wv>; Kcnj6<wv>/Kcnj6<wv> PMID:8081012; Kcnj6<em1(IMPC)H>/Kcnj6<em1(IMPC)H>
- Prpf6: Prpf6<tm1.1(KOMP)Vlcg>/Prpf6<+>
- Zic4: Zic1/Zic4<tm1Kjmi>/Zic4<+> PMID:15338008
- Slc60a2b: Mfsd4b4<em1(IMPC)J>/Mfsd4b4<em1(IMPC)J>
- Scn10a: Scn10a<Psm>/Scn10a<Psm> PMID:22087007; Scn10a<Psm>/Scn10a<+> PMID:22087007
- Ush1c: Ush1c<tm1a(KOMP)Wtsi>/Ush1c<tm1a(KOMP)Wtsi>
- Ache: Ache<tm1Loc>/Ache<tm1Loc> PMID:10869390
- 2310039L15Rik (RIKEN cDNA 2310039L15 gene): 2310039L15Rik<Tg(Prnp-SNCA*A53T)23Mkle>/2310039L15Rik<+> PMID:12084935
- Grid2: Grid2<tm1Mim>/Grid2<tm1Mim> PMID:8742448; Grid2<ts3>/Grid2<ts3> PMID:25250835
- Suco: Suco<Gt(KST050)Byg>/Suco<Gt(KST050)Byg> PMID:20440000
- Vegfb: Vegfb<tm1b(EUCOMM)Hmgu>/Vegfb<tm1b(EUCOMM)Hmgu>
- Plod2: Plod2<em1(IMPC)J>/Plod2<+>
- Hexb (hexosaminidase B): Hexb<tm1Rlp>/Hexb<tm1Rlp> PMID:10021458
- Reln: Reln<rl>/Reln<rl> PMID:4644329; Reln<rl-8J>/Reln<rl-8J>; Reln<rl-Alb2>/Reln<rl-Alb2> PMID:9205121
- Cacna1a (calcium channel, voltage-dependent, P/Q type, alpha 1A subunit): Cacna1a<Wb>/Cacna1a<Wb> PMID:17376154; Cacna1a<tm1Hssh>/Cacna1a<tm1Hssh> PMID:10611370; Cacna1a<smrl>/Cacna1a<smrl>
- En2: En2<tm1Alj>/En2<tm1Alj> PMID:16935268
- Grm1: Grm1<tm1Crpl>/Grm1<tm1Crpl> PMID:7969468
- fsq: fsq/fsq
- Gnb1: Gnb1<em1Dgold>/Gnb1<+> PMID:37275776
- Catsperz: Catsperz<tm1.1(KOMP)Vlcg>/Catsperz<tm1.1(KOMP)Vlcg>
- Ipp: Ipp<tm1.1(KOMP)Vlcg>/Ipp<tm1.1(KOMP)Vlcg>
- Abcg8: Abcg8<tm1b(KOMP)Wtsi>/Abcg8<tm1b(KOMP)Wtsi>
- Glrb: Glrb<spa>/Glrb<spa>; Glrb<spa-Alb>/Glrb<spa-Alb>; Glrb<spa>/Glrb<spa> PMID:10651857
- Nt5dc2 (5'-nucleotidase domain containing 2): Nt5dc2<em1(IMPC)J>/Nt5dc2<em1(IMPC)J>
- Whrn: Whrn<wi>/Whrn<wi> PMID:14098314; Whrn<wi>/Whrn<wi> PMID:27117407
- Cacnb4: Cacnb4<lh>/Cacnb4<lh> PMID:12223573
- Ndufs4: Ndufs4<tm1.1Rpa>/Ndufs4<tm1.1Rpa> PMID:18396137; Ndufs4<tm1.1Rpa>/Ndufs4<tm1.1Rpa> PMID:20534480
- Dab1: Dab1<scm-3J>/Dab1<scm-3J>; Dab1<scm-5J>/Dab1<scm-5J>; Dab1<scm-6J>/Dab1<scm-6J>
- Lmx1a: Lmx1a<dr-2J>/Lmx1a<dr-2J>; Lmx1a<dr-sst>/Lmx1a<dr-sst>; Lmx1a<dr-6J>/Lmx1a<dr-6J> PMID:10444330; 2 more
- ti: ti/ti
- Ucp2: Ucp2<Gt(S20-3G1)Sor>/Ucp2<Gt(S20-3G1)Sor> PMID:12147287
- Bmal1: Bmal1<tm1Bra>/Bmal1<tm1Bra> PMID:15739187
- Slc8b1: Slc8b1<em1(IMPC)J>/Slc8b1<em1(IMPC)J>
- Nek11: Nek11<tm1b(KOMP)Wtsi>/Nek11<tm1b(KOMP)Wtsi>
- Kmt2d (lysine (K)-specific methyltransferase 2D): Kmt2d<bapa>/Kmt2d<bapa> PMID:30891914
- Kcnq1: Kcnq1<tm1Kpfe>/Kcnq1<tm1Kpfe> PMID:11226272
- Cdh23: Cdh23<tm2b(EUCOMM)Wtsi>/Cdh23<tm2b(EUCOMM)Wtsi>
- Gipr: Gipr<em1(IMPC)Bay>/Gipr<em1(IMPC)Bay>
- Eogt: Eogt<em1(IMPC)J>/Eogt<em1(IMPC)J>
- Eefsec: Eefsec<em1(IMPC)Hmgu>/Eefsec<+>
- Pfdn6 (prefoldin subunit 6): Pfdn6<tm1.1(KOMP)Vlcg>/Pfdn6<+>
- Nptn: Nptn<pitch>/Nptn<pitch> PMID:26740663
- Cfl2: Cfl2<tm1.1Itl>/Cfl2<tm1.1Itl> PMID:22343409
- Hapln1: Hapln1<tm1.1(KOMP)Mbp>/Hapln1<+>
- Grin1: Grin1<tm2.1Phs>/Grin1<+> PMID:10729336
- Sall3: Sall3<tm1Apm>/Sall3<tm1Apm> PMID:15282310
- Otop1: Otop1<ied>/Otop1<ied> PMID:15730345
- Kcnj10: Kcnj10<tm1Lst>/Kcnj10<tm1Lst> PMID:12618319
- Gramd2b: Gramd2b<em1(IMPC)J>/Gramd2b<em1(IMPC)J>
- Ntrk2: Ntrk2<tm1Rohr>/Ntrk2<tm1Rohr> PMID:10516311
- Tpk1: Tpk1<em1(IMPC)J>/Tpk1<+>
- Mcub: Mcub<tm1b(KOMP)Mbp>/Mcub<tm1b(KOMP)Mbp>
- Foxa2: Foxa2<tm1Dnl>/Foxa2<+> PMID:8069910
- Selenop: Selenop<tm2Rfb>/Selenop<tm2Rfb> PMID:17311913
- AU040320: AU040320<em1(IMPC)J>/AU040320<em1(IMPC)J>
- Wars1: Wars1<tm1b(EUCOMM)Hmgu>/Wars1<+>
- Shank3: Shank3<tm1Yhj>/Shank3<tm1Yhj> PMID:21558424
- Lpgat1: Lpgat1<em1(IMPC)J>/Lpgat1<em1(IMPC)J>
- Galc: Galc<twi>/Galc<twi> PMID:16624958
- Sox2: Sox2<ysb>/Sox2<ysb> PMID:12036291
- Efnb3: Efnb3<lltw>/Efnb3<lltw>
- Scn1a: Scn1a<tm1Wac>/Scn1a<tm1Wac> PMID:16921370
- Epha10: Epha10<tm1.1(KOMP)Vlcg>/Epha10<tm1.1(KOMP)Vlcg>
